Organism: Caenorhabditis elegans
Source: WormBase anatomy annotations

Genes expressed here (32):
- acr-15 (Acetylcholine receptor subunit alpha-type acr-15): WBPaper00028761
- acr-16 (Acetylcholine receptor subunit alpha-type acr-16): WBPaper00028761
- ceh-17 (Homeobox protein ceh-17): WBPaper00004283
- ceh-24 (Homeobox protein ceh-24): WBPaper00003015; WBPaper00050847; WBPaper00052967; 2 more | enriched, WBPaper00061340
- cho-1 (High-affinity choline transporter 1): WBPaper00049020; WBPaper00060815
- coel-1 (Tubulin-specific chaperone cofactor E-like protein): WBPaper00044287
- dma-1 (LRRCT domain-containing protein): enriched, WBPaper00061340 | uncertain, WBPaper00040470
- dop-2 (Dopamine receptor 2): WBPaper00006180; WBPaper00060815
- exc-7 (RRM domain-containing protein): WBPaper00058767
- fax-1 (Nuclear hormone receptor family member fax-1): enriched, WBPaper00061340 | uncertain, WBPaper00026828
- glr-4 (GLutamate Receptor family (AMPA)): WBPaper00004567; WBPaper00060815
- glr-5 (GLutamate Receptor family (AMPA)): WBPaper00004567 | enriched, WBPaper00061340
- grk-2 (G protein-coupled receptor kinase 2): WBPaper00053144
- hlh-16 (BHLH domain-containing protein): WBPaper00039859
- inx-12 (Innexin-12): WBPaper00034741
- inx-9 (Innexin): WBPaper00034741
- kal-1 (WAP-type 'four-disulfide core): WBPaper00059537
- knl-1 (Outer kinetochore KNL1 complex subunit knl-1): WBPaper00066835
- lin-41 (Protein lin-41): WBPaper00061922
- ndc-80 (Kinetochore protein ndc-80): WBPaper00066835
- nmr-1 (LITAF domain-containing protein): WBPaper00060815
- rig-6 (Contactin rig-6): WBPaper00033047 | enriched, WBPaper00061340
- sax-3 (Protein sax-3): WBPaper00002997; WBPaper00060815
- ser-2 (G-protein coupled receptors family 1 profile domain-containing protein;Tyramine receptor Ser-2): WBPaper00060815
- syg-1 (Ig-like domain-containing protein;Synaptogenesis protein syg-1): WBPaper00033047 | enriched, WBPaper00061340
- tmc-1 (Transmembrane channel-like protein 1): WBPaper00046467 | enriched, WBPaper00061340
- unc-17 (Vesicular acetylcholine transporter unc-17): WBPaper00049020
- unc-29 (Acetylcholine receptor subunit beta-type unc-29): uncertain, WBPaper00042229
- unc-42 (Homeobox protein unc-42): WBPaper00003555; WBPaper00049020; WBPaper00060123; 2 more | enriched, WBPaper00061340
- unc-7 (Innexin;Innexin unc-7): WBPaper00034741 | enriched, WBPaper00061340
- unc-9 (Innexin;Innexin unc-9): WBPaper00034741
- vab-8 (Kinesin-like protein vab-8): WBPaper00003058 | enriched, WBPaper00061340

Genes expressed here: WBPaper00060123 (12):
ceh-100, ceh-21, ceh-30, ceh-38, ceh-39, ceh-41, ceh-44, ceh-58, ceh-74, ceh-82, ceh-88, zag-1

Genes expressed here: WBPaper00060123 | enriched, WBPaper00061340 (4):
lim-4, ceh-48, zfh-2, ceh-89

Genes expressed here: enriched, WBPaper00061340 (285):
mrpl-45, C09B8.8, smvt-1, col-91, pfn-1, gogo-1, tam-1, C03B1.6, kxd-1, tppp-1, atgp-1, oxy-5, ZC443.4, ntr-2, fbxa-141, tbc-7, ric-19, Y34D9A.8, R10D12.8, acd-3, cpg-4, madd-4, twk-13, prmn-1, F28F9.2,
H10D18.1, mgl-1, tspo-1, rbf-1, C50D2.2, plx-2, eva-1, mkk-4, B0563.6, pdfr-1, hst-3.2, jnk-1, uig-1, casy-1, lron-3, his-41, C54D10.5, F52B10.3, gpr-158, T10B5.4, lrp-2, fbxa-54, E02A10.3, tsp-14, unc-10,
K10G9.2, rig-1, H10E21.5, lin-2, F33A8.7, igcm-4, tent-5, ule-2, hil-7, oops-1, slo-2, mnr-1, fkb-8, calf-1, unc-75, F56F10.2, pkc-1, nssp-30, cla-1, Y47H9B.2, C05C12.1, T24C2.5, M163.11, unc-115, vps-37,
Y54G2A.26, F07A5.4, ctbp-1, argk-1, cccp-1, lury-1, gar-2, acp-7, rig-5, stn-1, ltah-1.2, F32D1.3, mab-20, apl-1, nmtn-1, R02F2.1, W01F3.2, parg-2, ZC581.3, C06E4.2, tyra-2, pmk-2, F39B2.3, sbt-1, lin-10,
nssp-84, H01G02.3, C15C8.5, F15G9.1, mdl-1, toca-1, ZC581.10, glb-32, gpb-1, C15H9.3, F16F9.1, F43G6.4, sor-1, Y14H12A.1, ugt-50, srw-43, pigx-1, C25E10.5, F58H1.5, B0041.11, soem-1, T07F8.1, F45E1.1, zhp-3, unc-24,
vab-23, fbxb-38, Y71G12B.18, par-3, Y57G11C.22, cdk-5, unc-76, C54E10.6, bkip-1, ben-1, rabi-1, unc-69, ZC487.1, K01F9.2, T28D6.4, W04G5.8, cank-26, C18D1.2, vhp-1, ZC449.4, F36H1.11, ZK1010.10, ccdc-149, cpr-4, hlh-13,
lfi-1, F38B2.4, C24H10.2, ZC239.16, Y73F8A.5, cdh-9, jkk-1, F59A1.11, F10E7.9, F15H10.7, Y44E3A.1, cdh-8, apm-3, F14B6.2, C47D12.5, ZK742.6, egl-30, his-37, klp-3, kpc-1, nlf-1, fmi-1, ppk-2, acr-2, rpm-1,
sng-1, C35C5.10, ins-13, jip-1, F29C6.1, lntl-1, acr-12, unc-6, math-15, golg-4, arrd-25, C32B5.13, cfz-2, rab-19, C29H12.6, Y17G7B.22, catp-5, tsp-20, hum-5, tyr-1, C27B7.9, unc-41, C42D4.18, R02F2.8, lron-13,
hot-1, F23A7.1, nlp-57, Y54E10BL.3, C55C3.8, Y71G12B.23, ZC443.3, lgc-47, str-102, fbxb-14, dyb-1, heri-1, clip-1, C25F9.11, R12G8.1, zchc-1A, Y51H4A.1, ftt-2, glb-2, C50E3.6, nhx-5, hbl-1, ser-6, glb-33, C13F10.1,
gsa-1, egl-21, T08B1.4, ric-4, F46H5.3, nssp-23, ptrg-1, F11C1.7, nsf-1, ntfc-1, pbo-5, dmsr-8, C03A3.1, F30A10.3, fox-1, nhx-2, aat-3, eat-16, gpc-2, H11E01.3, Y47D3A.20, C31H5.5, Y54G11A.14, R10E4.6, F13E9.11,
F46B6.2, pcdr-1, ZK287.1, max-1, sol-2, pod-1, unc-38, svop-1, msra-1, lim-9, R09A8.9, syd-1, ZK673.11, ZC443.2, C31H1.1, saeg-1, attf-4, C14B1.3, acc-1, rpb-9, mnm-2, ncs-2, F28E10.1, ceh-5, F08F8.6,
lmtr-2, Y47D3A.13, fbxa-167, T04F8.9, abhd-11.1, lad-2, F32B5.2, Y106G6G.2, F54E4.3, aps-2

Structure: SIBVR
Receives a few synapses in the ring, has a posteriorly directed process that runs sublaterally
Identifier: WBbt:0004977
Parent terms: is a SIB; is a head neuron; is a embryonic cell; part of ventral ganglion (ant)
